Disease: Coxsackievirus Infections
Species: Homo sapiens
Database: Rat Genome Database disease ontology annotations
Description: A heterogeneous group of infections produced by coxsackieviruses, including HERPANGINA, aseptic meningitis (MENINGITIS, ASEPTIC), a common-cold-like syndrome, a non-paralytic poliomyelitis-like syndrome, epidemic pleurodynia (PLEURODYNIA, EPIDEMIC) and a serious MYOCARDITIS.
Identifier: DOID:9000220
Synonyms: Coxsackie Virus Infection; Coxsackievirus Infection; Coxsackie Virus Infections
Parent terms: is a Enterovirus Infections
Child terms with annotated genes: hand, foot and mouth disease (2)
Evidence codes: EXP inferred from experiment; ISO sequence orthology

Genes annotated directly (13):
- CAST (calpastatin): EXP from CTD PMID:34365571
- CD1D (CD1d molecule): ISO PMID:16817758
- CD274 (CD274 molecule): treatment, ISO PMID:30904424
- DNM1L (dynamin 1L): EXP from CTD PMID:34365571
- IL6 (interleukin 6): EXP from CTD PMID:25396421
- PDCD1LG2 (programmed cell death 1 ligand 2): treatment, ISO PMID:30904424
- SIVA1 (SIVA1 apoptosis inducing factor): EXP from CTD PMID:16683188
- SLC22A3 (solute carrier family 22 member 3): EXP from CTD PMID:21641380
- SLC22A4 (solute carrier family 22 member 4): EXP from CTD PMID:21641380
- SLC22A5 (solute carrier family 22 member 5): EXP from CTD PMID:21641380
- TNF (tumor necrosis factor): EXP from CTD PMID:25396421
- TNFSF8 (TNF superfamily member 8): EXP from CTD PMID:11745696
- TNFSF9 (TNF superfamily member 9): EXP from CTD PMID:11745696

Further genes annotated to more specific terms (2):
- ACTB (actin beta)
- REN (renin)
